sphinganine metabolic process
Macaca mulatta, Gene Ontology annotations

The chemical reactions and pathways involving sphinganine, D-erythro-2-amino-1,3-octadecanediol.

Identifier: GO:0006667
Synonyms: dihydrosphingosine metabolic process; dihydrosphingosine metabolism; sphinganine metabolism
Parent terms: is a diol metabolic process; is a sphingoid metabolic process
Aspect: biological process
Evidence codes: IBA biological aspect of ancestor

Genes annotated directly (1):
- DEGS2 (delta 4-desaturase, sphingolipid 2): involved in, IBA
